Organism: Homo sapiens
Source: Enrichr library Virus-Host PPI P-HIPSTer 2020
Set type: human proteins that interact, or are predicted to interact, with a virus or viral protein
Resource: http://phipster.org/

Genes (48):
- ICAM5 (intercellular adhesion molecule 5)
- CD8A (CD8 subunit alpha)
- LILRB1 (leukocyte immunoglobulin like receptor B1)
- ICAM2 (intercellular adhesion molecule 2)
- ARHGEF4 (Rho guanine nucleotide exchange factor 4)
- SRPK2 (SRSF protein kinase 2)
- VARS1 (valyl-tRNA synthetase 1)
- ATP1B1 (ATPase Na+/K+ transporting subunit beta 1)
- FASLG (Fas ligand)
- YWHAB (tyrosine 3-monooxygenase/tryptophan 5-monooxygenase activation protein beta)
- EP300 (EP300 lysine acetyltransferase)
- CSNK2A1 (casein kinase 2 alpha 1)
- EZR (ezrin)
- STAT1 (signal transducer and activator of transcription 1)
- BAG3 (BAG cochaperone 3)
- FLNA (filamin A)
- KIR3DS1 (killer cell immunoglobulin like receptor, three Ig domains and short cytoplasmic tail 1)
- CD55 (CD55 molecule (Cromer blood group))
- UBC (ubiquitin C)
- RAD23B (RAD23 nucleotide excision repair protein B)
- VCAM1 (vascular cell adhesion molecule 1)
- YWHAG (tyrosine 3-monooxygenase/tryptophan 5-monooxygenase activation protein gamma)
- ITGA4 (integrin subunit alpha 4)
- GRB2 (growth factor receptor bound protein 2)
- YWHAZ (tyrosine 3-monooxygenase/tryptophan 5-monooxygenase activation protein zeta)
- SRC (SRC proto-oncogene, non-receptor tyrosine kinase)
- TTN (titin)
- LILRB2 (leukocyte immunoglobulin like receptor B2)
- HSPA5 (heat shock protein family A (Hsp70) member 5)
- ATM (ATM serine/threonine kinase)
- CD4 (CD4 molecule)
- ICAM1 (intercellular adhesion molecule 1)
- STAT3 (signal transducer and activator of transcription 3)
- YWHAQ (tyrosine 3-monooxygenase/tryptophan 5-monooxygenase activation protein theta)
- YWHAH (tyrosine 3-monooxygenase/tryptophan 5-monooxygenase activation protein eta)
- SFN (stratifin)
- FMNL1 (formin like 1)
- NPM1 (nucleophosmin 1)
- BRCA1 (BRCA1 DNA repair associated)
- FN1 (fibronectin 1)
- UBD (ubiquitin like modifier D)
- ELAVL1 (ELAV like RNA binding protein 1)
- DIAPH1 (diaphanous related formin 1)
- TP53 (tumor protein p53)
- YWHAE (tyrosine 3-monooxygenase/tryptophan 5-monooxygenase activation protein epsilon)
- ICAM4 (intercellular adhesion molecule 4 (Landsteiner-Wiener blood group))
- PFAS (phosphoribosylformylglycinamidine synthase)
- B2M (beta-2-microglobulin)

Gene list: Human enterovirus C104 VP1
